PMC9338292-41467 2022 32098 MOESM6 ESM.xlsx-24-hour KL Down-Supplementary Data3 Genes Differentially Expressed With 24-Hour KL Treatment
Homo sapiens, Enrichr library Rummagene signatures

Study: PMC9338292
Set type: gene sets mined from supplementary tables of open-access papers
Resource: https://rummagene.com/

Labelled down (916):
MX1, RUVBL1, NEIL3, MRTO4, LSM6, IPO9, PTMA, B4GALNT4, HNRNPL, ARL6IP1, DNAJC17, KIF23, MTHFD1, CENPA, SLC39A8, SFXN2, TNNI2, ALDH7A1, GINS3, BCCIP, LRIG3, TDP1, KIF4A, KIF22, JMJD8,
RAD54B, TRA2B, CCDC34, SAE1, CHTF18, SLC29A1, CBX3, UBXN8, CENPP, DDX12P, IFRD2, DHX37, NOL6, MPHOSPH9, ARMC6, MKI67, SNRPD1, PARP1, SLC19A1, TEX30, CDCA7L, HMGB2, CENPH, MASTL, S1PR3,
KPNA2, ZNF367, CENPI, DHFR, MIX23, POLD2, MCM8, ITGB3BP, USP18, SMC2, KAT2A, HNRNPCL1, LAPTM4B, HAUS6, UNG, TMPO, ARHGEF26, RBL1, EDRF1, LAP3, MTBP, FASN, DSCC1, PRPS2, NTHL1,
DYNC2I2, RFWD3, DNA2, SETMAR, WDR90, DIAPH3, SNRPF, PIMREG, POLE2, EIF5A, GMNN, GEMIN6, HMGN5, DZIP1, PFKFB3, ZGRF1, TONSL, COMMD4, GRWD1, HASPIN, TBCD, FANCI, ARHGDIB, GDF11, FAXC,
NCAPD3, ALDH16A1, CDKN3, MTARC1, LMNB2, TTK, CHRNA5, RTN4RL1, CDCA2, MRPL16, IKBIP, NRK, MYH15, CKAP2, TUBB, THOC6, CHAC2, CHAF1A, G2E3, STAMBPL1, RECQL4, PHB1, DENND2A, S1PR5, HAUS8,
CDK2, ARHGAP33, FGFR3, DNAJA1, AADAT, LARGE2, ANLN, CCND3, KCNQ5, ASF1B, DHX9, KIF18B, FGF1, TTI1, LRRC45, DDX11, EFEMP1, TELO2, PGAM5, RAD51C, CEP72, TOMM5, FANCM, NUDT15, ORC1,
RPL22L1, TMEM45A, COL1A2, KCNJ15, IQGAP3, TYMS, STXBP6, PLS1, EOMES, FGFBP1, POP1, ATAD2, PTTG2, AMOT, HPDL, RAD51, PTTG1, ENC1, NETO2, E2F1, OSGEP, SKIC8, TMEM177, NOG, ZC4H2,
EXOSC3, RBM14-RBM4, ZNF880, XRCC4, OAS3, LRR1, ITM2A, SCLT1, TMEM171, HSPA8, SDK1, PNKD, EED, METTL1, GALNT14, GINS1, MCM6, NCAPH2, RFC5, MPP1, BRIP1, THEM4, LYPD6, TFDP1, FXN,
COL4A2, WEE1, GRK6, PKMYT1, DDN, NUP35, NDC80, RUMY2, BOP1, SPDL1, WDR4, HNRNPDL, RUVBL2, MAP3K14, OAS1, LIG1, CNPY4, H2AX, CCNF, TMEM14A, UBE2C, ATP23, SLFN11, PARPBP, DDX60,
MRPL12, ZNF600, PTHLH, MSH6, AAAS, LRRC34, CLSPN, TRIM14, RUMY1, HAUS7, MYBL2, SAMD1, YEATS4, NUCLEOLIN, RCC1, TOPBP1, TYR, SYNE2, NDUFAF4, PRPF31, MED30, PASK, HNRNPAB, SKP2, KIF20A,
SNRPA1, SIVA1, DCTPP1, MCM5, XRCC2, DHCR24, NDC1, GLB1L2, SNRPGP15, MT2A, STAC, RANBP1, SMPD4, SCARA3, ATP5MC1, PABPC4L, KIF2C, IFITM1, SP110, NCAPG, NAT10, BUB1B, FAM216A, SASS6, EXO1,
PROB1, PRADC1, RGS4, SMC4, SRM, WDR62, BDKRB2, TSEN2, CCDC138, PAXIP1, COQ3, MPP4, RIDA, RMI1, PHF19, OXCT1, THBS1, SRSF3, QTRT1, PRKDC, KNL1, MAD2L1, HMGN3, DTYMK, CENPX,
SCARB1, S100A2, NME1, NUSAP1, SNRPG, CACYBP, CFAP119, MCM3, TOP2A, SSRP1, BRIX1, FLVCR1, MEST, DLGAP5, LFNG, ECT2, HNRNPC, ESR1, MAGOHB, LDHB, JADE1, GBP2, MND1, PSMC3IP, HAT1,
CENPO, RIGI, ESPL1, PFKM, AASS, FIGNL1, AURKB, NSD2, E2F2, HSPE1, PBK, DDIAS, FANCA, NEMP1, PLAC1, TRDMT1, IFI44L, STAT1, DDX39A, IRS1, CEP152, POLD3, CDT1, TMEM160, GEMIN4,
LRFN1, KLK9, PGP, IL7R, CDCA7, APLN, DSN1, RRM1, TRIP13, GTSE1, GBP3, LRP4, HJURP, DHX15, GINS2, ID3, PCLAF, OAS2, TUB, CCN2, NID2, SOX2, GPRIN1, SGO1, MCM2,
STARD13, CIP2A, ISOC2, NRGN, DEPDC1B, COL18A1, CCNE2, SRSF7, DBF4, LAS1L, PTTG3P, SPATA33, RBBP7, MOB3B, FASTKD3, MX2, SERBP1, RPA1, EMC9, WDR76, DCT, KIF20B, EBPL, NUF2, TFAP4,
CCN1, NUCKS1, COL4A1, HSP90AB1, PRIM1, NOP56, ST3GAL5, EFCAB11, TRIM59, GBP1, MCMBP, GCSH, PDSS1, MIS18A, ATP5MC3, SRSF1, CBR3, OLFML3, SPC24, TMEM97, MRPL20, GGH, CCBE1, GPSM2, ZNF493,
VSNL1, SCFD2, NCAPD2, RPGRIP1L, BRCA1, COL8A1, CCDC74B, DOCK4, DTL, SMC1A, FANCB, BORA, FDXACB1, BBS5, TRMT61A, SNRNP25, ARHGEF19, FEN1, DONSON, BLM, SLC5A6, DOCK10, SPAG5, NOC3L, CDCA3,
ALDH1B1, CHAF1B, WRAP53, DMC1, TICRR, MIS18BP1, ANP32E, THOP1, IFITM3, HMGB1, CAV1, IFIT1B, ORC6, HYLS1, POLE3, CENPS, PKIA, TCOF1, GGCT, RBM14, USP13, LSM7, POLA2, NME1-NME2, E2F8,
SHCBP1, ACD, RAD51AP1, ERCC6L, PIK3C2G, H2AZ1, RFC3, EVL, CENPW, PUM3, ITGB6, ODF2, HNRNPM, BARD1, CIT, EBNA1BP2, SEMA3D, FAM171A2, TPM2, USP1, EFR3B, LPCAT3, HSP90AA4P, PARP9, TUBA1B,
TPX2, CLN6, REXO5, SHPK, EIF5AL1, ALYREF, NREP, IGFBP2, SAMHD1, ATAD3A, NCAPH, MTFR2, RRM2, RAD54L, RNASEH2A, GNG2, STMN3, NEK2, ARHGAP11A, LTB4R2, NUP107, CCDC150, PRR11, SLC25A19, HMGCS1,
POLA1, MCM7, DNAJC9, EXOSC5, SLF1, INCENP, THBS2, PRUNE2, DNAAF19, CENPE, CDC25C, ATAD3B, LRP3, DNMT1, SERTAD4, LRRC20, FHOD1, DEPDC1, UHRF1, CDK1, TTF2, THOC3, PARP2, H2AZ2, LZTS1,
CD320, POP7, HELLS, NUP93, NPM3, SRSF2, TENM2, CCT2, PAGR1, CENPN, CYP24A1, DNAAF3, TUBGCP4, GNB1L, LRRCC1, NME2, MRPL1, XYLB, ISG15, NUP37, LYAR, MCM4, KRT4, CCNB2, MRE11,
ARHGAP19, CAVIN2, FBL, CCDC134, MRPS28, DCLRE1B, LIN9, ADAT2, TMEM201, MYBBP1A, FJX1, ARL4C, OIP5, LRRN4, MELK, RFC4, CKS1B, SYT16, FGFR4, KLHDC4, RUMY3, PHLDB1, CCNB1, CCDC74A, UCHL5,
CTU2, MYBL1, HNRNPCL2, KLHL13, MCM10, CDC45, CDH24, POLR3H, PYCR3, KHSRP, ARHGEF39, JAG2, POLR1G, CEP128, NUP85, PLCD4, EARS2, KIF11, CAMK4, BUD13, SUPT16H, UTP20, IFI44, SKA1, KRT5,
ESCO2, UBE2S, SACK1D, POLR3K, HSP90AA1, HAUS5, URB2, ISM1, CBR1, HNRNPCL4, COL5A2, DEK, PRICKLE1, SNRPB, UMPS, ANKLE1, POC1A, GJA5, SYT8, KNTC1, NOL11, SAPCD2, SLC45A3, TACC3, SAP30,
PEG10, PRIM2, SPA17, NME2P1, CENPK, MYH10, PLK2, DEPDC7, C1QBP, TOMM6, CDC25A, PRSS21, HNRNPR, TAF5, CENPL, SLIRP, PRPS1, TEDC2, CDKN2C, NSMCE4A, PNPT1, TROAP, DDX11L8, IFIT3, XRCC3,
MRPL17, TK1, NUP205, TIMELESS, POLQ, CDC20, CTPS1, CBX5, KIF18A, CALML3, CBX2, CKS2, PPP5C, KIF15, LYRM7, ROR1, SUV39H1, MT1X, SLC10A2, UROS, RPA3, GSTCD, HADH, MTHFD2L, LSM5,
GJB2, KIF26A, SLC27A5, MRPL11, CHEK1, MMS22L, GINS4, AGMAT, MEX3A, MXD3, NEMP2, WDCP, TFDP3, ITGA4, SLFN13, TEDC1, CKAP2L, SLC1A3, VRK1, UBR7, TIMM21, SGO2, TUBGCP5, BDH1, EXOSC2,
FOXM1, TOMM40, PLK4, HMG20B, DPYSL3, IFIT1, POLR3G, TUBG1, HROB, CDC6, MNS1, PA2G4, WDR77, FANCD2, STIL, CDC7, CSE1L, CENPS-CORT, NRG1, CENPQ, F12, DUT, SEPHS1, HAS3, PTGER4,
ZWINT, LTBP1, LSM3, AURKA, PDXP, USP41P, HMBS, CDCA4, FAM161A, GLUL, AUNIP, KIF24, SAAL1, PPP1R14A, RPA2, CENPU, DPF1, MSH2, CDK4, RNF26, RACGAP1, BANF1, KIF4B, BUB1, TUBB4B,
CEP78, POLR2H, DLL1, SPC25, HMGN2, PFAS, CNTNAP2, ZWILCH, CDCA5, PABIR2, NMU, P3H3, PSIP1, PRC1, FAAP24, MMACHC, SH3BP1, TEAD2, TIPIN, CPAP, TSEN34, KIF14, POLD1, FHOD3, UBE2T,
EZH2, GCAT, KNSTRN, FANCG, PRMT7, BIRC5, SHMT1, TRMT10C, WNT10B, CCDC18, FBXO5, EXTL2, ASPM, TMEM237, EME1, CCNA2, TOE1, FH, SPARC, SUV39H2, DDAH1, FAM13A, KREMEN2, CPA4, DUSP9,
FST, WDHD1, BCL2L12, KRT222, RPL39L, PAICS, EXOSC9, HNRNPA2B1, RMI2, SDF2L1, IPO4, NPM1, PLK1, COQ2, ADORA2B, DHFR2, HSP90AB3P, NCAPG2, TRAIP, BEND3, ZNF511, CLDN11, IVNS1ABP, TRIB2, SNRPE,
FANCC, SLC25A10, SLC16A7, STMN1, CHEK2, NEXN, HAUS1, SNRNP70, PIF1, APOO, LMNB1, CENPM, POLE, PCNA, BRCA2, BRI3BP, FZD2, SLC43A3, CTNNAL1, ACAD9, SRRT, TIPE1, HNRNPD, RUMY4, ATPSCKMT,
CDCA8, PSRC1, GPAT2, TUBA1C, HSPA2, CNTN1, SORD, GEN1, ATAD3C, TMEM109, PRMT1, TIMM10, RNASEH2C, PLEKHA4, NUDT1, SKA3, THOC1, HMMR, NUP62, CENPF, MYO19, UBXN11, RAD18, ATAD5, GEMIN5,
SLC16A9, LBR, CCDC77, PKN3, NASP, ELAVL2, ZNF488, RFC2, CLUH, GPR63, PODXL2, NOP16, CEP55, SRSF6, TFAM, ETV1
